Set: 18338247-SuppTable4A
Species: Homo sapiens
Database: Enrichr library GeneSigDB
Study: PMID:18338247
Set type: gene signatures transcribed from tables of published papers
Resource: https://pubmed.ncbi.nlm.nih.gov/22110038/

Genes (214):
AC004538.3, AC021054.1, AC079096.1, AC092296.1, AC124283.1, ACKR2, ACTL10, AKR1A1, AL121809.5, AL442635.1, ALYREF, ANKEF1, ANLN, ARL6IP6, ARNT2, ASF1B, ASPM, ATAD2, ATP11B, AURKA, BHLHE40, BRAF, C3orf52, C4A, CADM1,
CAP2, CCDC6, CCNA2, CCNB1, CCNB2, CCND1, CCNE1, CD24P4, CD58, CDC6, CDCP1, CDH8, CDK1, CENPF, CENPI, CENPU, CHEK1, CLDN3, CLRN1-AS1, CRABP2, CSF2, CST6, CXADR, CYP2C9, DENR,
DLGAP5, DQX1, DSCC1, DTL, EDEM3, ERBIN, ESPL1, EZH2, FADS1, FANCC, FANCD2, FANCI, FBXO45, FCRL4, FEN1, FIRRM, FKBP4, FOXQ1, GINS1, GINS2, GJB2, GPSM2, GTSE1, H2AC25, HAPLN1,
HEATR3, HMGB3, HMMR, HNRNPAB, HOXD1, HPS1, ID2, IDH2, IFT70B, ING1, IQGAP3, JPT1, KATNAL1, KIAA1549L, KIF14, KIF15, KIF23, KIF2C, KIF4A, KPNA2, KRT8, LAT2, LIN28A, LINC01644, LLGL2,
LMNB1, LRRIQ3, LSM4, MAL2, MAP3K13, MARK1, MCEMP1, MCM10, MCM4, MCM6, MCM8, MDM2, MELK, METTL2B, MIF, MKI67, MREG, NARF, NCAPG, NCAPG2, NCBP1, NEBL, NEMP1, NET1, NETO1,
NOX4, NUSAP1, OIP5, OPCML, P2RX2, P4HB, PCLAF, PCSK6, PGK1, PHC3, PKD2L1, PLAUR, PLXNA3, PMAIP1, PNPLA4, PPEF1, PPFIA1, PRC1, PRLR, PTPRF, PTTG1, PUS7, RACGAP1, RBM33, RET,
RGMB, RGS16, RIF1, RMI1, RNF213, RP11-127O4.3, RP11-298C3.2, RP11-322F10.2, RP11-378J18.3, RP4-569M23.2, RP5-1061H20.3, RPL39L, RRM2, RRN3P3, RUVBL1, SDS, SGO2, SHCBP1, SIM2, SKA1, SKA2, SKA3, SLC19A1, SLC22A24, SLC29A2,
SLC50A1, SLC5A3, SLC6A8, SMG1, SOX11, SPAG5, SPP1, SRPK2, STRN, STX6, STYXL1, SUV39H2, TFRC, THNSL2, TK1, TMED7, TMEM52B, TOM1L1, TOP2A, TP53BP1, TPX2, TRIM11, TRIM24, TRIM59, TRIP13,
TROAP, TYMS, UBE2T, UHRF1, UNC45A, VEGFA, VSTM2A-OT1, WNK3, WNT7B, YIPF6, Z99716.2, ZMYM2, ZNF367, ZWINT
